Organism: Homo sapiens
Source: UniBind robust binding sites (part 1 of 4)
Method: ChIP-seq peaks with a well-placed motif match, within 1000 bases of a transcription start site; from most of the collection's experiments

Genes with a site, most supported first (10289):
GRHL3, RN7SL371P, AHCYL1, HAO2, HAO2-IT1, AL162591.2, ENSG00000229961, FMO4, RASSF5, LBR, SPRTN, EXOC8, ENSG00000272865, OR2T10, RNU6-889P, GDI2, AL596094.1, BEND7, MIR3924, PI4K2A, ABLIM1, TIAL1, AC063960.1, RTN4RL2, RNU6-933P,
RNU6-1238P, ENSG00000228286, LOC105369376, CREBZF, ENSG00000270868, JAML, SENCR, MIR200CHG, CLEC7A, STYK1, RESF1, ENSG00000255760, ENSG00000269514, KRT6C, TBK1, AC135279.4, EEA1, ALDH1L2, WASHC4, LOC196469, TRAFD1, MAP1LC3B2, BICDL1, LINC00563, SUPT16H,
LOC107984643, BCL2L2, EGLN3, ENSG00000214900, SIPA1L1, NPC2, ISCA2, AF111167.1, ENSG00000289340, TSHR, KLC1, SLTM, Y_RNA, LUC7L, UNKL, JPT2, SULT1A2, SULT1A1, SYNAGE, KATNB1, LOC388282, NQO1, NQO1-DT, ENSG00000278862, RNA5SP431,
DYNLRB2, ENSG00000259867, TRPV3, FGF11, AC002553.1, ENSG00000239203, BLMH, CCL8, RFFL, PSMC5, FTSJ3, ARSG, MAFG, MAFG-AS1, MILIP, SECTM1, TEX19, ENSG00000176912, MIR133A1HG, TTR, MRO, FECH, ENSG00000288919, COQ8B, MIR4531,
CARD8, AC010327.5, AC010327.7, TMEM18, ADI1, LOC124907725, AC017053.1, ENSG00000236790, SF3B6, FAM228B, CLIP4, SFXN5, LOXL3, DOK1, ST3GAL5, AC017002.6, AC104653.2, INSIG2, TMEM37, ENSG00000265451, RNU4ATAC, PSMD1, ENSG00000286307, LOC124904965, ENSG00000286117,
ENSG00000235214, SNORD12, SNORD12B, ENSG00000277967, BCAS1, AL365229.1, CYYR1-AS1, CBR3-AS1, ENSG00000235617, GNB1L, RTL10, ENSG00000289960, ENSG00000254308, IGLV6-57, Z82244.2, Z82244.1, PLA2G6, EP300-AS1, SH3BP5, PCNP, NXPE3, RABL3, FBXO40, ABCC5-AS1, AP2M1,
LINC02052, AHSG, SH3TC1, ENSG00000289849, PGCKA1, CORIN-AS1, LOC100419046, CXCL13, AFF1, IL15, ENSG00000198948, ENSG00000251433, ENSG00000249557, SELENOP, SLC38A9, ENSG00000241991, PIK3R1, POC5, TBCA, LUCAT1, Metazoa_SRP, ARRDC3-AS1, CAST, SNX24, MYOT,
AC005753.3, PCYOX1L, ENSG00000253618, ENSG00000253428, SQSTM1, PHACTR1, GSTA4, RN7SK, GCLC, PLEKHG1, ARID1B, GPR146, PHF14, CCDC126, GRB10, MAGI2, TMEM243, AC003991.1, ZNF3, MIR25, MIR93, MIR106B, PSMC2, ENSG00000235354, IFRD1,
EXOC4, LMBR1, TDH-AS1, VPS37A, CNOT7, ENSG00000270255, LINC02153, COX6B1P6, OTUD6B, OTUD6B-AS1, RNU4-83P, ENSG00000253266, PUM3, ENSG00000289552, AL354977.1, MSANTD3, AMBP, ENSG00000274755, LINC02846, ARHGEF9, MIR1468, OR1AA1P, RNU6-383P, LINC01409, ENSG00000291215,
AL354956.1, AC114489.1, RNA5SP44, AL139289.3, NRDC, AL513218.2, TTC22, LINC01555, GCLM, HMGB3P10, RTCA, ENSG00000224616, VAV3, ACP6, BCAN-AS2, Z97198.1, OVAAL, LAMC1, ENSG00000289439, PRPF18, NPM1P30, ENSG00000288893, AL132657.1, AIFM2, PSAP,
SEC24C, LOC124902453, GHITM, AL603756.1, IDE, KIF11, SUFU, AL390236.1, TMEM41B, TEAD1, SPTY2D1, SLC39A13, ENSG00000280010, SLC3A2, PRDX5, TRMT112, NUMA1, LRRC51, LRTOMT, P2RY6, RN7SL239P, RNA5SP344, ENSG00000245552, RBM7, C11orf71,
ENSG00000255663, ENSG00000229386, ENSG00000255966, H4C16, AC023510.1, RND1, ENSG00000258017, TUBA1C, ENSG00000258101, LARP4, MYG1, ENSG00000274823, PTGES3, EEF1AKMT3, XPOT, MDM2, BEST3, MGAT4C, AC010196.1, ENSG00000286021, IGF1, LINC01234, AC009731.1, ENSG00000178882, UBC,
MIR5188, ENSG00000279283, ENSG00000279065, LINC00426, ENSG00000229437, AL354696.1, CCDC122, LACC1, RNA5SP28, AL137781.1, LINC03082, TRAJ6, TRAJ5, ENSG00000280129, PSMB5, SLC7A8, RNU6-1138P, AL096870.6, AL356756.1, AKAP6, ENSG00000258897, AL162511.1, PSMA3, SLC38A6, ENSG00000258689,
ENSG00000284959, AL136040.2, GTF2A1, GTF2A1-AS1, ENSG00000287663, AL356017.1, FMN1, EMC4, ENSG00000280396, RNU6-353P, FRMD5, USP3, C15orf61, IQCH-AS1, PSMA4, RNU6-667P, ENSG00000280304, SRRM2-AS1, NAA60, ENSG00000263212, AC026471.4, AHSP, ATP6V0D1, ATP6V0D1-DT, EDC4,
AC092130.1, OSGIN1, ENSG00000261471, NLRP1, ACADVL, DLG4, PLSCR3, MPRIP, AC104024.4, ALDH3A2, AC061975.1, DUSP14, ENSG00000289110, ENSG00000241913, SEC14L1, SNHG20, SCARNA16, MIR6516, ENSG00000279570, USP14, DLGAP1-AS6, TCF4, TXNL1, ENSG00000266304, MIDN,
DOHH, KEAP1, GDF15, ELL, AC010504.1, PLD3, ITPKC, APOC1P1, OPA3, SLC1A5, LOC105372432, AC026803.2, AC005261.3, ENSG00000289567, RNA5SP92, RNU6-951P, LINC02613, ENSG00000235035, ANKRD39, LIMS1, ENSG00000225496, AC068282.2, ENSG00000224231, LRP1B, DHRS9,
ENSG00000237298, ALS2, AC009955.2, UGT1A1, RNA5SP122, RNU2-56P, HM13-AS1, XPOTP1, SCAND1, SNHG17, SNORA71C, AL049812.2, MMP9, ENSG00000275958, ENSG00000156273, AP000254.2, RPS3AP55, RHBDD3, EWSR1, AC000035.1, APOBEC3A, SNU13, C22orf46P, PRR5, LOC124905134,
MLH1, EPM2AIP1, ENSG00000237982, AC006058.3, RNU1-62P, MYH15, AC018545.1, MME, TOMM22P6, ENSG00000283625, ETV5, AC139887.1, SLC26A1, TEC, PF4V1, SEC24D, SLC7A11, ELF2, AC092435.3, CLCN3, AC020551.1, RPL36AP21, ANXA2R, ANXA2R-AS1, PELO-AS1,
CDC20B, MARVELD2, AC123595.1, AC123595.2, ENSG00000225165, LINC02200, LINC02215, AC008588.1, GNPDA1, G3BP1, ENSG00000289702, CPEB4, PRR7, ENSG00000246334, H4C7, MDC1, TUBB, RNF5, AGPAT1, GPSM3, FKBP5, SRPK1, AL365205.3, DNPH1, DST,
BEND6, LAP3P1, ME1, NDUFAF4, ENSG00000284999, RN7SL408P, UTRN, ENSG00000288551, ENSG00000274903, LINC00242, ZFAND2A, ZFAND2A-DT, GNA12, TMED4, AC004938.2, YWHAG, AC002064.2, CHPF2, ENSG00000272661, ENSG00000283402, ENSG00000253483, GSR, GOLGA7, ENSG00000253455, ENSG00000253702,
ENSG00000247570, ENSG00000202360, ENSG00000253669, RN7SL329P, SCRT1, RNU6-319P, SMNP, DNAI1, FAM219A, ZFAND5, TXN, OR1J1, MIR23C, ENSG00000271157, HMGB1P32, ENSG00000230312, DNAAF6, MCF2, GAB3, LRRC47, PLEKHG5, MIR34AHG, AGTRAP, KAZN, SYTL1,
EPB41, ENSG00000235549, HEYL, MED8, SZT2, RNU5D-1, TESK2, ENSG00000288208, STIL, CDKN2C, NFIA, GADD45A, ZRANB2, RPL7P10, LRRC8B, AL596214.1, CSF1, ALX3, LRIF1, AL360270.3, BCAS2, SIKE1, RNVU1-6, ENSG00000233396, AC239799.2,
GOLPH3L, AL450992.3, SHC1, KHDC4, SPTA1, NUF2, RGS5, LOC127814295, SYT2, LINC01353, TMCC2, IL10, RPS6KC1, ENSG00000270708, SEPTIN7P13, ENSG00000291068, PARP1, ENSG00000213028, C1orf198, SIPA1L2, EXO1, ENSG00000288723, LOC107984195, AL157392.4, CREM,
ENSG00000226808, CSTF2T, RPLP1P10, RHOBTB1, LOC107984236, ASCC1, ENSG00000231471, CCDC186, MIR2110, EIF3A, ENSG00000289126, MCMBP, JAKMIP3, TALDO1, PRR33, PSMA1, ENSG00000256206, MIR6073, HTATIP2, DCDC1, QSER1, ENSG00000279004, CELF1, SLC43A1, CCDC86,
ROM1, EML3, BATF2, AP001107.5, RBM4, CLCF1, ENSG00000256514, AP003419.3, FADD, ENSG00000256347, ENSG00000291249, ENSG00000255376, REXO2, PRDM10, P3H3, C3AR1, RPL15P17, M6PR, SLCO1B3, SLCO1B3-SLCO1B7, AC022509.4, ENSG00000255968, TWF1, SCAF11, ENSG00000289046,
VDR, RACGAP1, ENSG00000258120, EIF4B, MYG1-AS1, AAAS, BAZ2A, ENSG00000278400, LINC02425, RAB21, AC084365.1, MIR1178, LOC100421201, MTIF3, PAN3, EPSTI1, TPT1, ENSG00000170919, RPL18P10, PRECSIT, ZNF219, PRMT5, PRMT5-DT, RNF212B, HEATR5A,
HEATR5A-DT, PYGL, FRMD6, KTN1, ENSG00000258623, GALNT16, FOS, HISLA, ENSG00000258544, PSMC1, ENSG00000275198, GABRB3, PPP1R14D, SORD, ENSG00000179362, GALK2, GABPB1, GABPB1-IT1, USP8, RPS13P8, RNU5B-1, ENSG00000259474, MIR1179, PRC1-AS1, BAIAP3,
AMDHD2, TIGD7, ZNF75A, MAZ, AC009133.2, ENSG00000280607, AC109462.3, AC109462.1, AC007495.1, MT1X, ENSG00000259827, ADGRG1, TK2, WWP2, AP1G1, ATXN1L, IST1, WWOX, ANKRD11, ANKRD11-AS2, ENSG00000197912, TUBB3, MIR22, ENSG00000262810, ZBTB4,
ENSG00000181222, BORCS6, COPS3, ENSG00000279428, SPAG5, ENSG00000227543, PSMD11, PSMD3, KRT39, ATP6V0A1, MYL4, RPL9P28, ENSG00000279089, RN7SL448P, DDX5, EIF4A3, ENSG00000279259, ASPSCR1, SLC16A3, ENSG00000262001, ENSG00000263627, AP005271.1, AFG3L2, MIR4320, TMX3,
ZNF516, ZNF516-DT, ENSG00000276397, ENSG00000288704, EEF2, GTF2F1, MIR6790, SNORD105, CCDC159, CASP14, GATAD2A, WDR62, CATSPERG, SIRT2, NFKBIB, ERCC1, AP2S1, MIR3190, MIR3191, CARD8-AS1, TMEM143, SACK1E, SNORD32A, AC011473.1, AC012456.2,
HS1BP3, ENSG00000235497, TRIM54, YPEL5, RNA5SP90, RNU6-1145P, EHBP1, AAK1, VAMP8, AC007278.1, UBXN4, SPOPL, ENSG00000228043, QTMAN, PSMD14, PSMD14-DT, NFE2L2, ENSG00000286980, HECW2, CLK1, CFLAR, WDR12, AC007038.2, MREG, KCNJ13,
AC023787.1, TBC1D20, UBOX5, FASTKD5, AP5S1, LLPHP1, AL035420.1, RNU6-743P, SGK2, AL354813.1, SPATA2, AL161937.1, LINC01275, AC006076.1, AL357033.3, AJ009632.2, MIS18A, AP001053.1, ITGB2, BID, DGCR6L, AC007663.3, ENSG00000253779, ENSG00000253546, ENSG00000271138,
PES1, GTPBP1, LMCD1, ENSG00000227110, TAMM41, ENSG00000235629, ENSG00000226427, LRRFIP2, SS18L2, MIR4271, IQCF1, SELENOK, ENSG00000289063, AC012557.1, PRICKLE2-AS3, AC104633.2, NSUN3, DHFR2, SENP7, ZBTB20, NR1I2, MYLK, ENSG00000289118, CDV3, RPS17P10,
LINC01998, SERP1, SSR3, RSRC1, FNDC3B, RPL31P22, PCYT1A, NAA50P2, AC078852.2, SLC2A9-AS1, ARAP2, ARAP2-AS1, PGBD3P4, LOC100422188, PPEF2, RMP24P1, ANK2, TTC29, AC097375.5, MIR4458HG, LINC02226, AC091965.1, LOC100419318, ENSG00000226432, CARD6,
OXCT1, LOC101928505, PDE4D, PART1, ENSG00000273701, ENSG00000275634, ENSG00000249293, HOMER1, NREP, CSNK1G3, ENSG00000288766, CDC25C, VTRNA1-1, ENSG00000292256, VTRNA1-2, CSNK1A1, LOC100652758, LINC01470, LARP1, ENSG00000249738, RNU6-168P, AC008659.1, LINC01011, TRIM38, ENSG00000234816,
H2BC3, PPP1R10, HLA-DOB, PEX6, RPL36P10, TNFRSF21, LINC01564, IMPG1, BCKDHB, ENSG00000287933, DSE, TSPYL1, STX7, RPL7AP37, LINC02539, CITED2, SF3B5, AL138916.1, ENSG00000289851, AL135910.1, PSMB1, TNRC18, AC092171.4, RPA3, UMAD1,
ENSG00000283549, IL6, ENSG00000188185, AC020743.2, ZNF713, TPST1, SRI, ENSG00000223402, CAV2-DT, CYREN, ENSG00000288997, ZNF862, ABCB8, PRKAG2, LINC01287, AC079200.1, PPP2R2A, ANK1, ENSG00000289514, ENSG00000248347, ENSG00000253817, RNA5SP531, RP1, AC120042.1, ADHFE1,
ENSG00000285791, AC009879.4, C8orf44, LINC02849, CIBAR1-DT, CIBAR1, AP003469.3, ATAD2, TMEM65, PVT1, RPL23AP56, TRAPPC9, PTK2, SLC45A4, RPL7AP47, AL589642.2, RNU4ATAC11P, UBAP1, VCP, GNE, TOMM5, ENSG00000256966, TJP2, ENSG00000288865, ENSG00000289123,
SEC61B, ALG2, RGS3, ATP6V1G1, LOC124900275, GPRACR, PIR, ENSG00000288759, FTX, AL035427.1, AL035427.2, SERPINA7, RBM41, AC000113.1, FGF13, FGF13-AS1, IKBKG, RAB39B, MXRA8, MIIP, RNU6-777P, AADACL4, SCARNA21B, USP48, LUZP1,
ENSG00000289014, PITHD1, SCARNA1, RNU6-176P, AL353622.2, PTP4A2, ENSG00000229259, NHSL3, YARS1, AGO3, INPP5B, MIR30C1, RN7SL326P, EIF2B3, PRDX1, ENSG00000290466, PATJ, ENSG00000224493, ADGRL4, DNASE2B, ENSG00000240520, SH3GLB1, GBP6, ENSG00000224093, CNN3,
KCNA2, TMIGD3, ADORA3, KCND3-IT1, LRIG2, LRIG2-DT, TENT5C, TENT5C-DT, PSMC1P12, RNVU1-19, AC253572.2, RNVU1-2A, TXNIP, HJV, RNVU1-27, CDC42SE1, MLLT11, ARHGEF2, LOC124900449, ENSG00000289593, MRPL24, FCRL4, F11R, ATP1B1, PRRC2C,
PRDX6-AS1, SLC9C2, TEX50, MR1, PLA2G4A, LINC01036, ASPM, LINC00862, ENSG00000232296, PPFIA4, CHIT1, IKBKE, UTP25, AC092803.1, AC092803.4, EPRS1, LINC01703, ENSG00000270287, ENSG00000237193, IBA57, TRIM67, RNU1-74P, LINC01132, BX323046.2, COX20,
OR9H1, TAF3, MIR548Q, FAM107B, CDNF, VIM, VIM-AS1, ENKUR, NRP1, AL450326.3, ENSG00000223910, LINC00841, ASAH2, AC069547.2, LINC00845, MIR1296, ANXA11, AL138767.1, IFIT3, PCGF5, BLOC1S2, OLMALINC, ENSG00000289301, GSTO1, TCF7L2,
FHIP2A, PRADX, PHLDA2, DENND2B, LYVE1, AC013549.4, CYP2R1, UEVLD, SLC5A12, BBOX1, NAT10, AL133330.1, AMBRA1, CSTPP1, KBTBD4, BEST1, LBHD1, UQCC3, TTC9C, NXF1, AP000753.1, PPP2R5B, CDC42EP2, ENSG00000279243, AP000769.6,
YIF1A, ACTN3, GSTP1, TPCN2, RN7SKP297, THAP12, GVQW3, ENSG00000254829, KCTD14, ALG8, KCTD21-AS1, TMEM126A, LOC100420801, BIRC2, ENSG00000288833, MMP13, AP002008.1, USP2-AS1, AP002762.3, OR8B4, TMEM218, ENSG00000289631, ENSG00000255027, CDON, NFRKB,
PRDM10-DT, ENSG00000279189, NINJ2, LINC00942, EPS8, PIK3C2G, RECQL, GOLT1B, CMAS, MTND1P24, PLEKHA8P1, ANO6, LOC124900322, ENSG00000257906, PRKAG1, SMARCD1, AC008147.1, TMT1A, ENSG00000289695, KRT18, KRT8, ATP5MC2, MIR148B, STAT2, STAT6,
ENSG00000256077, KCNMB4, RNU4-65P, GLIPR1L2, ENSG00000287454, NEDD1, TXNRD1, ATP2A2, ENSG00000289311, AC026367.2, PRKAB1, PRKAB1-AS1, ENSG00000286586, PSMD9, ENSG00000256950, AC069503.4, GOLGA3, EEF1AKMT1, SPATA13, GTF2F2, RNY1P6, CKAP2, LINC00410, TUBGCP3, ENSG00000256221,
CHMP4A, ENSG00000254692, BRMS1L, AL162311.3, MIA2, MIA2-AS1, CDKL1, AL359397.1, TMX1, FERMT2, AL352979.4, ENSG00000258993, LINC02331, ARID4A, DAAM1, L3HYPDH, JKAMP, COX16, AC004828.2, MIDEAS, ACYP1, ZC2HC1C, EFCAB11, ENSG00000259053, PAPOLA,
ENSG00000260806, EVL, ENSG00000259775, MIR4710, EHD4, PLA2G4E-AS1, GANC, BLOC1S6, ENSG00000260170, AC090527.3, TRPM7, LOC128092252, CYP19A1, SCG3, TCF12-DT, C2CD4A, ENSG00000259498, SNX1, CIAO2A, LCTL, FEM1B, ENSG00000260657, UACA, AC023300.1, ISL2,
ZFAND6, ENSG00000289703, ZSCAN2, ZNF592, ENSG00000291212, ISG20, ENSG00000279708, RN7SL346P, PRC1, NR2F2-AS1, AC087477.5, TTC23, LRRC28, RAB40C, IGFALS, ENSG00000260874, ZC3H7A, UBL5P4, AC010333.3, VPS35L, CRYM, AC099482.1, GGA2, TNRC6A, ALDOA,
TBC1D10B, MIR4518, HDIP1, SLC38A7, GOT2, ENSG00000245768, AC040174.2, ENSG00000260851, PSMD7, PSMD7-DT, AC092143.2, TLCD3A, TSR1, ENSG00000289388, C17orf114, ALOX12P2, CD68, SNORD118, MAP2K3, PIPOX, NUFIP2, ENSG00000263370, TEFM, NR1D1, KRT10,
ENSG00000278954, DNAJC7, IFI35, TMEM106A, DHX8, HROB, DBF4B, AC015674.1, MRPL10, NFE2L1, NFE2L1-DT, SLC35B1, AC015795.1, AC027801.3, ANKRD40, SPAG9, RN7SKP14, LOC124904154, ACE, ENSG00000256826, ENSG00000279361, MAP2K6, GRB2, MIR3678, H3-3B,
UNK, SEPTIN9, CYTH1, BAIAP2, ENSG00000279692, NPLOC4, TSPAN10, HGS, ARL16, CLUL1, TGIF1, RNA5SP450, GNAL, ESCO1, AC007996.1, CDH2, NEDD4L, AC105105.1, ZNF532, RPL17P44, AC015819.2, AC125437.3, PLPP2, ENSG00000288906, ENSG00000279599,
DAPK3, PSPN, TNFSF9, ZNF558, TYK2, TMED1, ZNF563, ASF1B, ADGRL1-AS1, RASAL3, TPM4, EPS15L1, THAP8, DMAC2, APOC1, SYNGR4, PPFIA3, ENSG00000269352, TBC1D17, AKT1S1, SIGLEC9, ENSG00000268889, LENG1, ZIM2-AS1, ZNF543,
RNF225, ENSG00000283766, EIPR1, ENSG00000289136, ENSG00000289300, E2F6, OSR1, ATAD2B, CIB4, MEMO1, CYP1B1-AS1, SOS1, MAP4K3, MAP4K3-DT, LINC01914, RNU7-81P, RTN4, RNU6-634P, AC092155.1, RPS20P9, AFTPH, ENSG00000260101, PCBP1-AS1, DYSF, MRPL53,
AC012355.1, GGCX, GCC2-AS1, RANBP2, ACOXL-AS1, BCL2L11, PAX8, MAP3K2, MAP3K2-DT, AMMECR1L, GPR148, FAM168B, LINC03124, ZEB2, ACVR2A, AC104777.1, ARL5A, AC013731.1, TTC21B, PPIG, ORMDL1, RN7SKP179, AC006460.1, STAT4-AS1, NABP1,
ENSG00000288900, PGAP1, HSPE1, HSPD1, SMARCAL1, ENSG00000235042, ENSG00000236445, CRYBA2, TUBA4A, TUBA4B, RHBDD1, ENSG00000290086, DNER, HJURP, HDLBP, SRXN1, SDCBP2, SDCBP2-AS1, CPXM1, AL158042.1, SLC24A3-AS1, LOC124904880, ENSG00000279164, TTLL9, ENSG00000286311,
BPIFA1, NECAB3, AL121906.1, EDEM2, NORAD, OSER1, OSER1-DT, CSE1L, CSE1L-DT, LINC01270, RIPOR3-AS1, AL035541.1, MIR99AHG, GRIK1-AS3, GART, SON, LINC01426, AP001043.1, COL18A1-AS2, LOC101929372, ENSG00000253242, ENSG00000253823, ENSG00000275361, ENSG00000211643, RN7SL263P,
SLC2A11, AP000350.5, ENSG00000289888, TCN2, ENSG00000232073, APOL2, ENSG00000287236, RPL3, SNORD43, TNRC6B, MRTFA, PMM1, SCO2, THUMPD3, AC026191.1, HACL1, BTD, ANKRD28, NKIRAS1, CNOT10, LOC124906232, CCDC12, PTPN23, PTPN23-DT, ZNF589,
FBXW12, TREX1, ENSG00000285416, TRAIP, DNAH12, RPL10AP6, SLC25A26, MITF, ATP5PBP8, QTRT2, CCDC191, IGSF11, TMEM39A, KY, PLOD2, ENSG00000279320, ENSG00000289524, EIF2A, P2RY1, KCNAB1-AS2, EIF5A2, AC061708.1, TMEM212, AC131235.3, ABCF3,
IGF2BP2-AS1, ENSG00000197099, ENSG00000225742, SDHAP2, RNA5SP152, LOC105374524, PI4K2B, SEPSECS, ENSG00000281501, LINC01258, RNA5SP158, TLR6, AC095057.2, STATH, RUFY3, G3BP2, WDFY3, SPP1, EIF4E, AC019131.1, OSTC, ENSG00000243280, ENSG00000291201, AFG2A, NUDT6,
ENSG00000250322, ENSG00000145391, SCOC, SMAD1, TRIM2, ENSG00000288637, HPF1, GLRA3, PGBD3P2, C5orf22, DROSHA, AC008957.2, HSPB3, SLC30A5, DMGDH, BHMT2, ENSG00000251585, PJA2, LINC02863, RN7SL541P, ENSG00000280420, ENSG00000164616, PSD2-AS1, TAF7, ENSG00000288095,
AC005618.1, ENSG00000230551, LINC02159, MAT2B, LOC105377730, ENSG00000289170, CANX, SNORD96A, ENSG00000280423, AL138831.2, ENSG00000288904, ENSG00000289958, E2F3, C6orf62, ENSG00000288851, CARMIL1, H4C2, H3C2, H2BC8, H2AC8, H4C8, ENSG00000289447, BTN2A3P, LOC105374989, VN1R13P,
ENSG00000237154, AL031118.1, ZSCAN31, LOC124900227, HLA-E, PRRC2A, ENSG00000289375, ENSG00000227198, WHR1, DXO, ATF6B, HCG25, ENSG00000289975, BAK1, TBC1D22B, TMEM217, TMEM217B, CCND3, ENSG00000216813, GSTA1, LOC128092246, EEF1A1, LCA5, AL391840.3, LINC02542,
PRDM1, CDK19, AKAP7, AL596188.1, ENSG00000220412, TNFAIP3, LINC01625, FUCA2, NUP43, MRPL18, IGF2R, LPAL2, AL109924.4, LOC101929460, ANKRD61, AC004982.1, SNX13, ENSG00000279048, RN7SL542P, IL6-AS1, ENSG00000288962, ENSG00000196295, EPDR1, OGDH, FASTKD4,
SEM1, GAL3ST4, MUC12-AS1, ENSG00000243193, SAMTOR, LINC-PINT, MKLN1, ENSG00000235967, AC083862.2, AC073878.2, KEL, AC006974.1, AC073314.1, RHEB, ENSG00000239911, ARHGEF10, ENSG00000227203, MIR3926-1, MIR3926-2, MICU3, ENSG00000289225, TNFRSF10B-AS1, FBXO16, RNU6-323P, ENSG00000289104,
SPIDR, RNU6-519P, SNTG1, LYPLA1, ENSG00000288041, MIR124-2HG, STAU2, FSBP, RPL19P14, ENSG00000253819, ENSG00000253227, LINC00964, PCAT2, ASAP1, SACK1H, MIR4664, PLEC, SPATC1, DOCK8, ENSG00000275980, MTAP, ENSG00000264545, AL451137.2, RPL36AP34, MAMDC2-AS1,
UBQLN1, UBQLN1-AS1, RMI1, ZNF484, AL583839.1, PTCH1, CDC14B, AL390962.1, ALAD, AKNA, RNY1P15, BBLN, RN7SL665P, SURF6, RPL7A, TMSB4X, DYNLT3, DDX3X, ENSG00000279155, TSR2, PGK1, RN7SKP194, ERVFC1, DRP2, VSIG1,
CUL4B, SH2D1A, LOC105373334, BCORP1, AURKAIP1, RERE, LINC02606, RNU6-37P, VPS13D, LRRC38, RN7SL304P, ENSG00000226664, HP1BP3, MIR1256, ENSG00000285794, C1QC, C1QB, MYOM3, RHCE, MACO1, PDIK1L, RPS6KA1, NR0B2, ENSG00000237329, AL451070.1,
ZBTB8A, S100PBP, NCDN, KIAA0319L, C1orf216, STK40, MRPS15, MACF1, LINC02811, AL031289.1, LOC107984948, RPS8, AL592166.1, SNORD55, LINC01144, RAD54L, TTC39A, ORC1, PRPF38A, LOC100652967, AL513166.1, RNU6-161P, RNU6-1102P, ENSG00000236407, ADGRL2,
DNAI3, ENSG00000280099, SYDE2, ENSG00000267561, ENSG00000235308, ZNF326, ENSG00000228175, ENSG00000232882, TGFBR3, ENSG00000223896, AC093117.1, DPYD, AL589990.1, PSMA5, AL450468.2, CHI3L2, DENND2D, RNU6-792P, ENSG00000261595, RPS2P14, CSDE1, CASQ2, SEC22B, BCL9, RNVU1-21,
MIR5087, MINDY1, S100A9, CRTC2, SLC39A1, MIR6737, UBE2Q1, TRIM46, KRTCAP2, DAP3, YY1AP1, LOC105371729, LMNA, GLMP, SH2D2A, OR10X1, AIM2, MPZ, LOC100422526, Z99943.1, ENSG00000250762, ENSG00000234604, SLC19A2, Z99572.1, LOC101928628,
FIRRM, METTL18, VAMP4, DARS2, CENPL, RABGAP1L, LINC01741, ENSG00000289573, ENSG00000232096, ENSG00000228918, DHX9, IVNS1ABP, ENSG00000273004, PDC, ENSG00000232212, SCARNA18B, ZBTB41, ENSG00000290127, PTPRC, AC105941.1, ENSG00000229747, ENSG00000235811, AC104463.1, LEMD1, AL713965.1,
ENSG00000236911, ENSG00000231648, DTL, INTS7, FLVCR1, FLVCR1-DT, ENSG00000213033, TAF1A, TAF1A-AS1, ARF1, MIR3620, TRIM11, AL139288.1, ENSG00000183929, NUP133, ENSG00000223635, RN7SL299P, ENSG00000228044, ENSG00000286263, LNCATV, AL359921.2, KMO, ENSG00000227953, ENSG00000231743, MANCR,
AKR1E2, ENSG00000225418, ENSG00000291045, IL15RA, AL583859.3, ORMDL1P1, ENSG00000252438, LUZP4P1, ENSG00000223984, RN7SKP37, ARHGAP12, ENSG00000234811, CCDC7, ENSG00000286409, PARD3, AL392046.1, VN1R53P, ENSG00000290535, SEPTIN7P9, BMS1, ENSG00000230555, OR6D1P, RNA5SP318, RN7SKP196, SAR1A,
ANXA7, CHCHD1, ENSG00000288823, DUSP13B, LINC00856, NRG3, CCSER2, LINC01520, ENSG00000236606, GLUD1, ANKRD1, ENSG00000271385, BTAF1, TBC1D12, ARHGAP19, ARHGAP19-SLIT1, PYROXD2, ACTR1A, SFR1, ADD3, AL592546.3, PNLIP, C10orf90, GLRX3, LRRC27,
SLC25A22, TSPAN4, CHID1, NAP1L4, RHOG, RRM1, OR5P2, OR10A3, EIF3F, ENSG00000255159, LINC02709, ZBED5, ZBED5-AS1, LOC124902629, ENSG00000289919, AC009806.1, AC013549.3, TEAD1-AS1, LINC02683, SOX6, PIK3C2A, NUCB2, LDHA, AC084117.1, GAS2,
CD59, ENSG00000284969, ALKBH3, ENSG00000246250, NDUFS3, OR4X1, OR8J3, OR8V1P, OR5M6P, OR9G3P, CNOT12, AP000781.1, MIR130A, LOC100420122, ENSG00000255299, MS4A4E, MS4A12, CCDC88B, LOC102723878, ZNHIT2, AP003068.3, ENSG00000278952, MRPL49, FAU, NEAT1,
ENSG00000289259, ENSG00000289883, MALAT1, FOSL1, RBM4B, KDM2A, TBX10, AP000487.2, ENSG00000276109, AP002761.2, DNAJB13, ENSG00000255280, LRRC32-AS1, AP001189.3, ENSG00000255115, INTS4, LINC02951, CCDC83, ENSG00000279742, EED, ENSG00000288809, ENSG00000279701, LOC101929174, CHORDC1, ENSG00000279438,
RPS3AP42, RNA5SP535, LOC124902739, RPL21P96, ENSG00000254569, CASP4, AP003170.4, LINC02703, ARHGEF12, ENSG00000290695, HEPN1, RNU6-321P, TIRAP, ENSG00000254938, KIRREL3-AS2, LOC105369558, ENSG00000289223, RNU7-103P, AC006205.1, ENSG00000271500, AC005865.2, ENSG00000291189, PRMT8, ENSG00000256969, VAMP1,
CHD4, ENSG00000285238, ZNF384, ENSG00000289303, CD163L1, AC091814.1, GABARAPL1, GSG1, EMP1, LOC124902888, ENSG00000256994, ENSG00000255960, ENSG00000131982, CAPRIN2, ETFBKMT, RNU6-1069P, AC016957.2, AC087897.2, ENSG00000270718, KIF21A, CNTN1, PPHLN1, ZCRB1, RPL13AP21, SLC38A4-AS1,
ENSG00000278896, PCED1B-AS1, RAPGEF3, SLC48A1, TUBA1B, TMBIM6, LINC02395, BIN2, TAMALIN, ENSG00000258036, COPZ1, ERBB3, AC034102.7, MYL6, MYL6B-AS1, SPRYD4, AC108721.2, LOC100996696, PGBD3P1, AC079866.2, ENSG00000288665, RPSAP52, RAB11AP2, LINC02408, LINC02420,
IL22, RAB3IP, LOC124900332, FAABTP, TBC1D15, LINC02444, RNU6-1012P, ENSG00000257998, PAWR, TMTC3, CEP290, POC1B-GALNT4, KERA, LINC02823, ENSG00000257345, MIR5700, LINC02410, CDK17, AC007656.2, MIR1827, HSP90B1, TTC41P, MIR3652, TDG, UQCC6,
ENSG00000288744, ENSG00000257611, POLR3B, TMEM263, WSCD2, MIR4496, AC084876.1, AC073575.1, OAS1, SNRPGP18, RNFT2, HSPB8, CIT, RPLP0, PXN-AS1, ANAPC5, AC084018.2, LINC02985, KMT5A, DDX55, SNORA9B, ENSG00000256827, ENSG00000279071, ENSG00000279952, ENSG00000279146,
FBRSL1, NANOGNBP2, RNU4ATAC12P, ZNF84, XPO4, ENSG00000225585, AL354674.1, ENSG00000225039, UBE2L5, HMGB1, USPL1, ENSG00000290234, AL138820.1, ENSG00000288767, ENSG00000234835, SPART-AS1, SPART, SUCLA2, NUDT15, MED4, LPAR6, ENSG00000176124, DLEU2, AL137060.3, ENSG00000236044,
CKAP2-DT, ENSG00000289475, PCDH9, ENSG00000229910, SSR1P2, LINC00557, DZIP1, RN7SKP7, AL442067.2, RNF113B, ENSG00000285448, NALCN-AS1, ENSG00000289454, ENSG00000279237, OR4K2, OR4K14, KLHL33, NDRG2, HNRNPC, TRAJ17, ABHD4, AC243965.2, MRPL52, MMP14, EFS,
EMC9, IRF9, GMPR2, NEDD8, NEDD8-MDP1, LINC03199, HECTD1, NUBPL, ENSG00000257155, RPLP0P3, ENSG00000201395, ENSG00000258591, PNN, PNN-AS1, RNA5SP384, RTRAF, AL163953.1, SOCS4, WDHD1, MAPK1IP1L, ENSG00000243023, LINC00216, PSMA3-AS1, PCNX4, PCNX4-DT,
WDR89, LOC105370532, RNU7-116P, GPX2, ENSG00000258629, PALS1, ZFYVE26, ENSG00000289180, RPL24P3, AL133445.2, RGS6, PAPLN, AC005280.1, ZNF410, LOC100419503, ENSG00000283519, LINC02288, AL049775.3, PTPN21, LINC02321, CPSF2, NDUFB1, CHGA, LOC124903372, AL132711.1,
ENSG00000275161, MARK3, BRF1, AC021351.1, TSLIG3B, ENSG00000175779, ENSG00000137843, ENSG00000259288, BAHD1, CCDC32, OIP5, NUSAP1, AC090510.4, MAPK6, MAPK6-DT, ENSG00000259301, ENSG00000259669, AC018926.1, MNS1, TCF12, ENSG00000285253, ALDH1A2, ENSG00000259285, MIR2116, TLN2-AS2,
AC087612.1, CALML4, PAQR5, PKM, PTPN9, IMP3, IDH3A, ENSG00000279235, ENSG00000285667, ENSG00000259544, MIR9-3HG, IDH2, ENSG00000259685, LINC01585, AC091544.2, HSP90B2P, Z97652.1, NHERF2, SRRM2, PAQR4, IL32, MTCO1P28, RBFOX1, USP7-AS1, ENSG00000262801,
AC026401.1, MIR6506, NDE1, MARF1, MIR484, ARL6IP1, ENSG00000260342, ENSG00000280265, ENSG00000279747, AC002550.1, ENSG00000285303, EEF2K, AC127459.1, TPRKBP2, SGF29, AC020765.2, ATP2A1, RABEP2, HIRIP3, INO80E, SEPHS2, AC116348.3, CTF1, ENSG00000259874, ENSG00000260249,
CYLD, MIR3181, AC007336.1, MT1E, AC018552.2, ENSG00000288753, KIFC3, LINC02141, ENSG00000259864, ENSG00000246898, ENSG00000289353, NIP7, COG8, DDX19A, DDX19A-DT, SNORD71, PMFBP1, AC004943.3, RFWD3, TMPOP2, LINC01227, ENSG00000279294, AC099524.1, AC010551.2, RNU1-103P,
IRF8, ENSG00000268804, LOC101928708, C16orf95, C16orf95-DT, ENSG00000260498, ENSG00000260443, BANP, CRK, MIR22HG, ASPA, ENSG00000262495, TMEM107, ENSG00000266824, PFAS, PIRT, ENSG00000284876, AC005725.1, COX10-DT, AC013248.1, AC005703.7, FLCN, ENSG00000264187, PRPSAP2, ENSG00000289213,
LOC124900397, ENSG00000262681, TMEM11, KCNJ12, RPS16P8, ENSG00000265453, WSB1, MIR4522, KSR1, PYY2, LOC101927018, AC068025.2, DPRXP4, ENSG00000266448, SLFN12, ZNHIT3, MED1, IGFBP4, SMARCE1, ENSG00000264488, KRT10-AS1, KRTAP2-3, KRTAP2-4, ENSG00000248807, KRT15,
NKIRAS2, RNU6-406P, MIR2117HG, MIR2117, ETV4, SOST, ENSG00000267604, ENSG00000267446, TBX21, MRPL27, EME1, AC021491.3, AC005921.2, RNVU1-34, CLTC, AC091271.1, TBX2, AC005746.2, ENSG00000267280, ENSG00000264907, AC005828.5, GH1, PRR29, PRR29-AS1, PRKAR1A,
ENSG00000289371, ENSG00000227036, JPT1, ENSG00000279600, SLC25A10, AC132872.3, THOC1, ENSG00000263884, ENSG00000279885, AP005137.2, AP001198.2, ABHD3, ENSG00000264289, RN7SL97P, U3, ENSG00000279734, NOL4, MAPRE2, ZNF397, ENSG00000279989, ZSCAN30, ZNF24, PIAS2, KATNAL2, ENSG00000279250,
SKA1, LOC100422053, SNORA37, AC105094.2, LOC100129135, ZNF407, AC103808.6, MIR3187, ABCA7, ADAT3, SCAMP4, AP3D1, TMPRSS9, GNA15-DT, NCLN, ENSG00000270614, PRKCSH, ODAD3, ZNF823, TNPO2, PRDX2, THSD8, RNASEH2A, ENSG00000266913, CYP4F8,
AC093072.1, ENSG00000279717, ENSG00000289330, NWD1, GTPBP3, NCAN, ENSG00000289297, AC011503.4, ENSG00000266910, ENSG00000267692, AC020912.1, PRX, GSK3A, ENSG00000279539, ZNF45, ZNF226, AC138470.2, ENSG00000279103, NKPD1, CCDC9, AC008532.1, SULT2B1, MAMSTR, PPP1R15A, FCGRT,
PRMT1, PTOV1, PTOV1-AS1, IL4I1, ATF5, NUP62, AC245884.10, LENG8, TMEM150B, ZFP28-DT, RPS5, MIR4754, TRAPPC12, AC108488.1, ENSG00000188765, AC097517.1, ENSG00000235665, PDIA6, RNU6-1288P, GACAT3, GEN1, AC023137.1, ENSG00000270654, UBXN2A, EFR3B,
DNMT3A, ASXL2, MAPRE3, AC013403.2, PPP1CB, LOC100505774, AL121652.1, ENSG00000228262, AC012593.1, EIF2AK2, ARL14EPP1, AC006369.2, AC016995.1, LOC100419512, ENSG00000289013, RN7SL817P, RHOQ, ATP6V1E2, EPCAM, FBXO11, PPP4R3B, VRK2, AC068193.1, AC010733.2, SNORA70B,
ENSG00000234624, ENSG00000172974, ENSG00000273763, SPRED2, PPP3R1, PPP3R1-AS1, AC017083.1, ENSG00000275381, PCBP1, C2orf42, ENSG00000289463, TLX2, LINC01291, EVA1A-AS, SUCLG1, AC022210.2, RPSAP22, EIF2AK3, ENSG00000204685, IL18R1, AC011753.2, IL1A, IL38, AC010982.2, ENSG00000236255,
ENSG00000230993, SFT2D3, WDR33, MTND5P23, ENSG00000223631, ENSG00000290616, GPR39, NCKAP5-AS2, MIR3679, AC092652.3, AC009951.5, RPL17P12, RNU6-692P, ENSG00000281772, MBD5, LOC124900532, ENSG00000270776, RNA5SP108, LOC124906148, DPP4, AC008063.2, SCN1A, ENSG00000236107, XIRP2, TLK1,
LINC01960, PDE1A, ANKAR, MARS2, AC016746.1, RNU6-762P, CFLAR-AS1, SNORD11, SNORD11B, ENSG00000236681, AC007679.1, Vault, ENSG00000229647, LOC105373854, ENSG00000288732, LINC00607, TNS1, CATIP, STK16, GLB1L, MIR4268, WDFY1, ENSG00000286239, CUL3, LINC01907

Transcription factor: MAFK (MAF bZIP transcription factor K)
